Cell type: Ciliated epithelial Cell, Oviduct
Species: Homo sapiens
Database: CellMarker 2.0
Cell Ontology: CL:0000067
Papers: Single-cell transcriptomics identifies gene expression networks driving differentiation and tumorigenesis in the human fallopian tube. Cell reports 2021 (PMID 33852846)
Tissue: Oviduct
Condition: normal

Marker genes (2):
- FOXJ1 (forkhead box J1): experiment (PMID 33852846)
- KRT9 (keratin 9): experiment (PMID 33852846)
